Set: PLA2G10
Species: Homo sapiens
Database: Enrichr library BioPlex 2017
Set type: proteins that physically interact with the named protein or belong to its complex
Resource: http://bioplex.hms.harvard.edu/

Genes (53):
- ADAMTS1 (ADAM metallopeptidase with thrombospondin type 1 motif 1)
- ATE1 (arginyltransferase 1)
- AURKA (aurora kinase A)
- CDK5RAP1 (CDK5RAP1 mitochondrial tRNA methylthiotransferase)
- CHEK1 (checkpoint kinase 1)
- COL6A1 (collagen type VI alpha 1 chain)
- COL6A2 (collagen type VI alpha 2 chain)
- CTU1 (cytosolic thiouridylase subunit 1)
- DSTYK (dual serine/threonine and tyrosine protein kinase)
- DYNC2I1 (dynein 2 intermediate chain 1)
- EGFL7 (EGF like domain multiple 7)
- EOGT (EGF domain specific O-linked N-acetylglucosamine transferase)
- ERO1B (endoplasmic reticulum oxidoreductase 1 beta)
- FBLN1 (fibulin 1)
- FIGNL1 (fidgetin like 1)
- G6PD (glucose-6-phosphate dehydrogenase)
- GFER (growth factor, augmenter of liver regeneration)
- GNB2 (G protein subunit beta 2)
- GPT2 (glutamic--pyruvic transaminase 2)
- GRN (granulin precursor)
- GSTCD (glutathione S-transferase C-terminal domain containing)
- LAMB2 (laminin subunit beta 2)
- LMF2 (lipase maturation factor 2)
- LOC100510688
- LONRF2 (LON peptidase N-terminal domain and ring finger 2)
- LRP11 (LDL receptor related protein 11)
- METTL17 (methyltransferase like 17)
- MTNAP1 (mitochondrial nucleoid associated protein 1)
- NCOA1 (nuclear receptor coactivator 1)
- NEU3 (neuraminidase 3)
- NTAQ1 (N-terminal glutamine amidase 1)
- OAF (out at first homolog)
- PCSK5 (proprotein convertase subtilisin/kexin type 5)
- PLAT (plasminogen activator, tissue type)
- PRKD2 (protein kinase D2)
- SEH1L (SEH1 like nucleoporin)
- SPIDR (scaffold protein involved in DNA repair)
- SWSAP1 (SWIM-type zinc finger 7 associated protein 1)
- TARBP1 (tRNA guanosine 2 -O-methyltransferase TARBP1)
- TDP2 (tyrosyl-DNA phosphodiesterase 2)
- TGFB1 (transforming growth factor beta 1)
- TK1 (thymidine kinase 1)
- TRMT44 (tRNA methyltransferase 44 homolog)
- TUBA4A (tubulin alpha 4a)
- TUBB1 (tubulin beta 1 class VI)
- TUBB3 (tubulin beta 3 class III)
- UBA52 (ubiquitin A-52 residue ribosomal protein fusion product 1)
- USP30 (ubiquitin specific peptidase 30)
- UTP6 (UTP6 small subunit processome component)
- WNT11 (Wnt family member 11)
- WNT5A (Wnt family member 5A)
- ZNF507 (zinc finger protein 507)
- ZSWIM7 (zinc finger SWIM-type containing 7)
